Chromosome Maintenance
Homo sapiens, miEAA, miRPathDB Reactome mature

microRNAs (34):
hsa-let-7e-5p hsa-miR-1276 hsa-miR-1293 hsa-miR-133a-5p hsa-miR-134-5p hsa-miR-138-5p hsa-miR-146a-3p hsa-miR-193b-3p hsa-miR-24-3p hsa-miR-31-5p hsa-miR-3118 hsa-miR-324-3p hsa-miR-331-5p hsa-miR-34a-5p hsa-miR-363-5p hsa-miR-3940-5p hsa-miR-4324 hsa-miR-4483 hsa-miR-4507 hsa-miR-4766-5p hsa-miR-544b hsa-miR-5693 hsa-miR-629-5p hsa-miR-652-3p hsa-miR-6745
hsa-miR-6748-5p hsa-miR-6756-5p hsa-miR-6766-5p hsa-miR-6802-5p hsa-miR-6822-3p hsa-miR-6839-3p hsa-miR-760 hsa-miR-8057 hsa-miR-98-5p
